GO term: cardiac conduction
Species: Sus scrofa
Database: Gene Ontology annotations
Description: Transfer of an organized electrical impulse across the heart to coordinate the contraction of cardiac muscles. The process begins with generation of an action potential (in the sinoatrial node (SA) in humans) and ends with a change in the rate, frequency, or extent of the contraction of the heart muscles.
Identifier: GO:0061337
Parent terms: is a regulation of heart contraction
Child terms with annotated genes: cell communication involved in cardiac conduction (18); regulation of heart rate by cardiac conduction (23); regulation of the force of heart contraction by cardiac conduction (1)
Aspect: biological process
Evidence codes: IBA biological aspect of ancestor; IEA electronic annotation

Genes annotated directly (4):
- CACNA1C (calcium voltage-gated channel subunit alpha1 C): involved in, IEA
- SCN2B (sodium voltage-gated channel beta subunit 2): involved in, IBA
- KCNQ1 (potassium voltage-gated channel subfamily Q member 1): involved in, IEA
- SCN4B (sodium voltage-gated channel beta subunit 4): involved in, IBA

Further genes annotated to more specific terms (25):
- PKP2 (plakophilin 2)
- GJA5 (gap junction protein alpha 5)
- CACNA2D1 (calcium voltage-gated channel auxiliary subunit alpha2delta 1)
- SRC (SRC proto-oncogene, non-receptor tyrosine kinase)
- DSC2 (desmocollin 2)
- JUP (junction plakoglobin)
- SCN3B (sodium voltage-gated channel beta subunit 3)
- KCNE4 (potassium voltage-gated channel subfamily E regulatory subunit 4)
- SCN10A (sodium voltage-gated channel alpha subunit 10)
- SLC9A1 (solute carrier family 9 member A1)
- CTNNA3 (catenin alpha 3)
- SCN1B (sodium voltage-gated channel beta subunit 1)
- ANK2 (ankyrin 2)
- AKAP9 (A-kinase anchoring protein 9)
- KCNE2 (potassium voltage-gated channel subfamily E regulatory subunit 2)
- ACE (angiotensin I converting enzyme)
- KCNJ2 (potassium inwardly rectifying channel subfamily J member 2)
- KCNJ5 (potassium inwardly rectifying channel subfamily J member 5)
- GJC1 (gap junction protein gamma 1)
- KCNE1 (potassium voltage-gated channel subfamily E regulatory subunit 1)
- DSP (desmoplakin)
- HCN4 (hyperpolarization activated cyclic nucleotide gated potassium channel 4)
- TNNI3K (TNNI3 interacting kinase)
- TRPM4 (transient receptor potential cation channel subfamily M member 4)
- KCNE5 (potassium voltage-gated channel subfamily E regulatory subunit 5)
